Organism: Homo sapiens
Source: Enrichr library Rummagene transcription factors
Set type: gene sets mined from supplementary tables of open-access papers
Resource: https://rummagene.com/

Genes (44):
ANKHD1, ANKHD1-EIF4EBP3, APBB3, BRD8, CDC23, CDC25C, CTNNA1, CXXC5, CYSTM1, DNAJC18, ECSCR, EGR1, EIF4EBP3, ETF1, FAM13B, FAM53C, GFRA3, HBEGF, HNRNPA0, HSPA9, KDM3B, KIF20A, KLHL3, LRRTM2, MATR3,
MYOT, NME5, NRG2, PAIP2, PFDN1, PKD2L2, PSD2, PURA, REEP2, SIL1, SLC23A1, SLC4A9, SMAD5, SPOCK1, SRA1, STING1, TRPC7, UBE2D2, WNT8A

Gene list: PMC3348545-NIHMS263168-supplement-3.pdf-126-SMAD5 SMAD5
Study: PMC3348545
